# ameboidal-type cell migration (GO:0001667)

Organism: Danio rerio
Source: FishEnrichr library GO Biological Process 2018
Set type: genes annotated to a Gene Ontology biological process

Genes (51):
- colec11 (collectin subfamily member 11)
- cxcl12a (C-X-C motif chemokine ligand 12a)
- acvr2ba (activin A receptor type 2Ba)
- masp1 (MBL associated serine protease 1)
- sema4d (sema domain, immunoglobulin domain (Ig), transmembrane domain (TM) and short cytoplasmic domain, (semaphorin) 4D)
- cdh2 (cadherin 2, type 1, N-cadherin (neuronal))
- sema4e (semaphorin 4e)
- tbx2b (T-box transcription factor 2b)
- foxh1 (forkhead box H1)
- capzb (capping actin protein of muscle Z-line subunit beta)
- rock2a (rho-associated, coiled-coil containing protein kinase 2a)
- snai1b (snail family zinc finger 1b)
- sema6bb (sema domain, transmembrane domain (TM), and cytoplasmic domain, (semaphorin) 6Bb)
- ryk (receptor like tyrosine kinase)
- rcc2 (regulator of chromosome condensation 2)
- wnt8a (wingless-type MMTV integration site family, member 8a)
- sox10 (SRY-box transcription factor 10)
- sema6cb (semaphorin 6Cb)
- git2a (GIT ArfGAP 2a)
- sema6d (semaphorin 6D)
- cdh1 (cadherin 1, type 1, E-cadherin (epithelial))
- fbln1 (fibulin 1)
- sema5a (sema domain, seven thrombospondin repeats (type 1 and type 1-like), transmembrane domain (TM) and short cytoplasmic domain, (semaphorin) 5A)
- aplnra (apelin receptor a)
- si:ch211-113g11
- snai1a (snail family zinc finger 1a)
- si:dkey-49n23
- tncb (tenascin Cb)
- eomesa (eomesodermin homolog a)
- arl6ip1 (ARL6 interacting reticulophagy regulator 1)
- hmgcrb (3-hydroxy-3-methylglutaryl-CoA reductase b)
- atp6v0a1a (ATPase H+ transporting V0 subunit a1a)
- dmxl2 (Dmx like 2)
- apln (apelin)
- ocrl (OCRL inositol polyphosphate-5-phosphatase)
- glrx2 (glutaredoxin 2)
- gna12a (G protein subunit alpha 12a)
- pard3ab (par-3 family cell polarity regulator alpha, b)
- bcl2l16 (BCL2 like 16)
- sema3g (semaphorin 3G)
- ptger4a (prostaglandin E receptor 4 (subtype EP4) a)
- esrra (estrogen related receptor alpha)
- cxcl12b (C-X-C motif chemokine ligand 12b)
- aldh1l1 (aldehyde dehydrogenase 1 family, member L1)
- sema4c (sema domain, immunoglobulin domain (Ig), transmembrane domain (TM) and short cytoplasmic domain, (semaphorin) 4C)
- amot (angiomotin)
- acvr2aa (activin A receptor type 2Aa)
- bmp2b (bone morphogenetic protein 2b)
- hdac4 (histone deacetylase 4)
- itgav (integrin subunit alpha V)
- gdnfa (glial cell derived neurotrophic factor a)
